Gene set: GOBP_TRANSLATIONAL_TERMINATION
Species: Homo sapiens
Database: MSigDB 2026.2.Hs, GO biological process
Description: translational termination
Exact source: GO:0006415

Members (16):
MTRF1L, MRPL58, GFM2, APEH, JMJD4, ETF1, SHFL, GSPT2, MTRF1, MTRFR, MRRF, ABCE1, HEMK1, GSPT1, OGFOD1, UPF1
